# vascular endothelial cell proliferation

Organism: Homo sapiens
Source: Gene Ontology annotations
Aspect: biological process
Evidence codes: IBA biological aspect of ancestor

The multiplication or reproduction of blood vessel endothelial cells, resulting in the expansion of a cell population.

Genes annotated directly (1):
- TGFBR1 (transforming growth factor beta receptor 1): involved in, IBA

Identifier: GO:0101023
Parent terms: is a endothelial cell proliferation
